# TG(20:1(11Z)/18:1(11Z)/20:3n6)

Organism: Homo sapiens
Source: Harmonizome dataset HMDB Metabolites of Enzymes
Set type: metabolite
Association: protein-metabolite associations by manual literature curation
Measurement: association by literature curation

Genes (34):
APOA1, APOA4, APOA5, APOB, APOC3, APOE, CD36, CEL, CES1, CETP, CPT1A, CPT1B, CPT2, DGAT1, DGAT2, LIPA, LIPC, LIPE, LIPF, LIPG, LPL, MGLL, MOGAT1, MOGAT2, MOGAT3,
MTTP, P4HB, PLB1, PNLIP, PNLIPRP1, PNLIPRP2, PNPLA3, PNPLA4, SLC27A1

Link: http://www.hmdb.ca/metabolites/HMDB50478
